Organism: Homo sapiens
Source: DSigDB
Evidence: ChEMBL activity

Targets (5):
- ATAD5 (ATPase family AAA domain containing 5): Potency 290.8 nM
- EEF2 (eukaryotic translation elongation factor 2)
- HIF1A (hypoxia inducible factor 1 subunit alpha)
- HSF1 (heat shock transcription factor 1)
- NFE2L2 (NFE2 like bZIP transcription factor 2): Potency 580.5 nM

Compound: cycloheximide
